Gene group: Glucosyltransferases (GLCT)
Species: Drosophila melanogaster
Database: FlyBase gene groups
Identifier: FBgg0001113
Parent terms: subgroup of Hexosyltransferases (HEXT)
Child terms with annotated genes: Unclassified glucosyltransferases (GLCT-U) (12); Dolichyl pyrophosphate glucosyltransferases (PPDGLCT) (3)

Unclassified glucosyltransferases (GLCT-U) (12):
Uggt, Plod, Glys, Gba1b, rumi, GlcT, CG31139, Gba1a, Tps1, CG33090, Gyg, wol

Dolichyl pyrophosphate glucosyltransferases (PPDGLCT) (3):
Alg10, gny, xit
